# branched-chain amino acid:sodium symporter activity

Organism: Homo sapiens
Source: Gene Ontology annotations
Aspect: molecular function
Evidence codes: IBA biological aspect of ancestor; IDA direct assay; IEA electronic annotation

Enables the transfer of a solute or solutes from one side of a membrane to the other according to the reaction: branched-chain amino acid(out) + cation(out) = branched-chain amino acid(in) + cation(in).

Genes annotated directly (2):
- SLC6A15 (solute carrier family 6 member 15): enables, IDA PMID:16226721; IEA
- SLC6A14 (solute carrier family 6 member 14): enables, IDA PMID:10446133; IBA

Identifier: GO:0015657
Parent terms: is a organic acid:sodium symporter activity; is a branched-chain amino acid transmembrane transporter activity
